Phenotype: Pulmonary artery sling
Species: Homo sapiens
Database: Human Phenotype Ontology gene annotations
Description: An anomalous origin of the left pulmonary artery, such that it arises from the posterior aspect of the right pulmonary artery and passes between the trachea and esophagus to reach the left hilum.
Identifier: HP:0004961
Parent terms: is a Abnormal pulmonary artery morphology

Genes with this phenotype in their diseases (2):
- ZEB2 (zinc finger E-box binding homeobox 2): Mowat-Wilson syndrome due to monosomy 2q22 (ORPHA:261537, very rare); Mowat-Wilson syndrome due to a ZEB2 point mutation (ORPHA:261552, very rare); Mowat-Wilson syndrome (OMIM:235730, 14/433)
- SMG8 (SMG8 nonsense mediated mRNA decay factor): Alzahrani-Kuwahara syndrome (OMIM:619268, 1/9)
